TBX1 (T-box transcription factor 1)
Homo sapiens, ChEA3 tissue library, all tissues

Content: genes co-expressed with the factor in samples of this tissue

Co-expressed genes (300):
HMX1, CHCHD10, MRPS12, CBY2, NRARP, RPL27, LRRC61, SF3A2, PSENEN, SRM, CIMAP1D, PRR30, DCXR, DNAAF3, PCSK4, RP11-578F21.4, GOLGA6L7, RP11-104H15.12, SLC6A10P, RP11-404K5.2, C20orf141, CCHCR1, PPP1R2C, LELP1, CAPZA3,
GARIN5B, RP11-566K19.5, SPATA3, CCDC54, SRRM5, HOXC4, TMCO5B, RNF151, FAM187B, ACTL7B, CDKN2A, OR7E156P, TMEM250, SAMD11, RP11-457D20.2, GARIN6, TBC1D28, SPANXN5, RP11-100G15.12, OR2H1, PRM1, CFAP144P1, TSKS, HSPBP1, TMEM31,
TNP1, C10orf120, GARIN3, COMTD1, RP11-613H2.1, ZNF703, H1-7, GOLGA6L3P, TSSK6, CDC34, C10orf62, UBQLN3, SENP3, GTF2IP20, TMEM191C, CDT1, TMEM191A, RP11-244K5.6, TBATA, SPATA31F1, SPZ1, PRM3, GOLGA6L22, RP11-798K23.3, TXNDC2,
GOLGA6L10, GYS1, RP11-526D8.7, FOXC1, RP11-360D2.1, ZDHHC19, RAC3, HMGB4, AC130709.1, RP11-1379J22.7, DRICH1, NKX2-8, CCDC185, KIF2B, DNAJB8, SMCP, GOLGA6L2, RP11-727F15.14, CTB-134H23.2, SPACA4, GARIN2, TEX44, DYRK1B, PRM2, C20orf173,
TTLL8, ZNF628, RNF148, FAM209A, PPM1J, C3orf22, CCDC106, SPOUT1, PRNT, SPATA31D1, TRIP6, OXCT2, GARIN1B, UBL4B, MROH5, ZNF580, NKX2-5, HOXD13, CABS1, HOMER2P2, DDX54, LMNTD2, RNF133, BOD1L2, HES4,
CCDC188, ZNF503, SPATA31F2P, ZNF784, HLA-F, HOMER2P1, ODF1, GTSF1L, BPIFA3, SPATA31E1, ISL2, STPG3, ALLC, IQCF4P, TMPRSS4, GOLGA8F, GOLGA6D, PHF7, PKN3, SLC25A1, ADAM6, CTC-441N14.4, PRSS37, TAF10, GOLGA6L6,
RTP5, NAA10, GOLGA6L5P, SPEM2, ADCK2, IRX6, DUSP21, ZBTB47, PRR7, EVX2, DNPH1, TMUB1, ELOA2, TPPP2, DVL1, RP11-974F13.5, MNX1, CTDNEP1, RP11-486O13.5, RP11-1023L17.2, AKAP1, TCP11, ACSBG2, FBRS, OR7E101P,
SPATA31C2, RP11-114H24.2, SPPL2C, ACTRT2, TRIM42, H1-9P, UBE2M, SPEM1, NPIPB4, FBRSL1, NPIPB6, GOLGA6B, SLC25A10, CTA-246H3.8, AKT1S1, TRIM17, SMKR1, GOLGA2P6, ZNF768, SCN4A, CLPP, FBF1, FSCB, CARM1, ZNF358,
CCDC9, PNMA6A, FNDC8, AC000095.12, ELP5, RP11-15B24.3, NSUN4, TMCO2, TBC1D3F, FHL3, CLPB, PRMT7, TMEM191B, TCEA2, GOLGA6C, TPD52L3, GARIN1A, RP11-384K6.6, FZD9, OR7E104P, PGK2, FAM153A, ZMYND19, CDK16, TMEM52,
TSSK2, SEPTIN4, ERICH2, DNAJB7, SPATA31A3, SOFU1, TLX3, RP11-483E23.2, NPIPB7, SPATA31D5P, ZMYND15, FOXO6, PELP1, ENTREP3, RP11-823P9.3, ETNK2, MAZ, INO80E, RP11-266L9.3, RNASEH1P2, LRTM3, SLC33A2, ACTL7A, ACKR5, CALR3,
GATD3, TBC1D3P2, SPANXN1, DUSP15, GAL, ZNF598, MYH7B, H2AX, AC009299.5, NEFHP1, SNTA1, THAP7, ADRA2C, SPATA31A1, UTS2R, AURKAIP1, H1-10, OR11K1P, VN1R2, RP11-98J23.1, GAMT, ZNF513, C19orf47, GPR137, SPATA32,
GOLGA8K, NELFB, SYPL2, ANKRD23, HOXD11, STRA13, LRRC37A6P, ASPDH, FAM209B, HOXA4, CCDC187, TEX38, NT5DC4, RP11-566K19.9, MARCHF10, MYLK2, ASB10, PYGM, VCY, VCY1B, CRISP2, TEKT5, TNNT1, TESK1, TMEM38A
